Organism: Mus musculus (genes given as human orthologs)
Source: Harmonizome dataset Allen Brain Atlas Adult Mouse Brain Tissue Gene Expression Profiles
Set type: tissue
Association: gene-tissue associations by differential expression of gene across tissues
Measurement: gene expression by in situ hybridization

High expression (508):
ATRIP, SLC14A2, PPP1R3B, HEATR3, IFITM5, OR13A1, PITX3, BHLHE40, ANG, ALDOA, PRCP, MAPK10, BOLL, ATP1A1, GDF7, CDH12, TET3, GPA33, HOXD12, NUDT17, MED14, SCN1B, MAST3, GSC2, LARGE2,
FRMD6, EXOC3L4, FMR1, DENND5B, NRN1, ARC, TRIB1, SEMA3G, HMGCR, GALNT7, ORC1, PKNOX2, CPXCR1, NRARP, SOX18, PCDHGB3, BRINP1, SLC6A16, NMRK2, COX20, GNPNAT1, SKA1, IGFN1, CUEDC1, MSRB1,
B9D2, TBC1D30, CUX2, TRPV2, CCAR2, FOS, MYBL1, HKDC1, ARL4D, KCNH5, RTF2, BANP, IL23A, ADAMTS9, ZCRB1, ASAP1, RPSA, HS6ST3, DTD2, DLG1, OR4K2, TPGS2, USP44, SDF2L1, GPHB5,
TRIM54, CD34, CCN1, PAMR1, PTK2, RORB, POLI, EGR2, IL17RA, OR6F1, IER5, BRINP3, NR4A1, SRA1, WDR62, TANC2, BTBD8, PIP5K1C, MPHOSPH6, SUMO2, LAMC2, MIMS2, PER1, DUSP6, CLEC4F,
UBTD2, ATG4C, ZNF606, DTWD1, IRS2, R3HDM2, CYYR1, AFAP1L1, ZBTB45, DHX16, ITGA8, MIEF1, KCNIP3, ZNF655, OR14J1, ACAD10, NPNT, DDX19A, CPS1, ING2, SPMIP10, ADRB1, MALL, ZBTB43, PLEKHA4,
CSNK1G3, ZNF426, SNCB, TAB3, SSMEM1, HUS1B, DIO2, ATP2B2, R3HDM1, PRM3, ALDH3A2, UNC13A, BORCS6, LY6E, SH3BP2, EGR3, E2F8, OR8H1, PHF21B, MERTK, PABPN1L, DHH, USP2, DUSP3, ELL2,
ANKS1B, GPR132, SPAG5, SORCS1, DLL4, POLD3, INSM2, GPI, SH3BP5L, DNAI2, EGR1, CHMP7, UNC50, BRSK2, TMPRSS11E, TESMIN, ABCB6, OR1B1, VGLL4, DPY19L1, XAB2, TMEM86A, POLG, PDK1, PDE8B,
ACSM5, SETD3, WNT9A, PRRG3, KLHL41, SUN1, MICAL1, YRDC, HMX2, PCDHB4, KLF15, PDZRN3, ZNF428, LINGO1, RAB4B, DNAJB5, OR6A2, YPEL3, GZMA, FADD, ZNF800, SHMT2, ZBED3, PIM3, IL1R2,
ZRANB3, CFI, LPCAT4, BAZ1A, STARD3, LPAR5, DPP10, SYTL2, GABRG2, LRRC56, HSPG2, MATR3, DCBLD2, GATAD2A, NMD3, RP9, DEF6, NR4A3, IGSF9B, RTBDN, DTX2, TMEM44, LASP1, OR52I2, DRP2,
OSBPL10, MAPK4, GATD1, MYL4, H2BC18, BLVRB, CNTN3, POLR3GL, OR9Q1, TNMD, RAB6B, GLT8D2, CCDC125, TRIO, UBXN2B, TMEM167B, LTB, NECAP2, PEX11A, ST6GALNAC6, KCNN4, OR2T1, CLDN9, OVOS2P, DCLK1,
TMOD4, ITPRIP, ORC6, CHCHD5, UBTD1, RAB28, CYB5R2, JSRP1, RGS13, SLC60A1, UBE2I, RPTN, IPMK, WHR1, METTL25B, ARHGEF7, CEP20, RSPH6A, IFI35, KRT77, CHODL, CASZ1, PPM1L, SEH1L, KLF9,
GDNF, RBSN, PPM1H, VOPP1, OR52B4, ADAMTS8, NPTX2, KNSTRN, CLDN23, CDKL5, BRIP1, CDC26, FBXL16, CYTH2, STK35, KBTBD2, FIBIN, OSBPL11, AMMECR1L, MPIG6B, NAA20, PIGH, POP4, CDS1, DYNC2I1,
SLAMF6, GALE, MAP9, RNASEH1, ANKRD33B, SATB2, POLR2H, MYL2, IRX6, RAPH1, NDUFAF8, SLC25A43, KRT12, ARFGAP3, TSEN34, DCTPP1, SYN1, RBBP4, LRRC4C, CAMK2A, PAK5, RBM22, MRPS24, IRF5, TSHB,
TNFRSF11A, ZNF281, RAB11FIP4, KIAA1549L, HSD17B4, SDR42E1, PHAF1, NCKAP1L, MAD2L2, TDRD1, RBFA, INTS13, OOSP2, TCAP, STX1B, TRIB2, XKR7, AKIRIN1, ADAM20, OSBPL3, SAFB, TTC23, SLC23A1, SASH3, CFAP91,
ACP3, MYLK3, GPR158, LAMP5, VPS72, KCNB1, PDLIM1, NEIL3, SYP, SNX12, MRPL55, EVC2, FMO2, HTRA2, SEPTIN1, FBXW7, CRX, ELAPOR1, SFRP5, SERTAD1, MRPL48, TRAPPC6A, MEOX1, SNX15, DMRT2,
PFKM, ACVR1B, STARD8, DDX42, GNA14, PLXND1, PLEKHO1, LCN12, ADGRF2P, MIDN, KCNT2, INS, ZBTB16, DUSP14, DHRS7B, DNAJC28, IZUMO3, COCH, SATB1, WDR82, BORCS5, RNF214, ARSK, SNAP47, SPTBN4,
TRDMT1, TVP23B, SINHCAF, NOP2, H2AZ2, CSRNP3, NOP53, KPNA6, KALRN, ZNF846, PER2, TIMM10B, RFC5, TERF2, ZNF14, DHPS, STX1A, FGF5, NDFIP2, THBS4, WASF2, IYD, HLA-A, PAK6, SLC35B3,
NECTIN3, POU4F2, HMGCL, DPY30, PPID, LAMB3, NDUFAF3, NSMCE4A, FERD3L, REC114, MAP3K5, CHMP1A, CFAP77, HOXD13, TBC1D1, HHIPL2, ACOT4, PTN, AGGF1, MEF2C, CCKBR, KIFBP, HECW2, HOXC12, RETREG2,
PROCR, TAX1BP3, PIP4K2A, MYBPHL, RAG1, EPOP, STEEP1, MLIP, POU5F1, AKR1C3, YKT6, MCL1, CAMK1G, TRAF4, FEZF2, MYL1, LRRC19, CORO1A, CRYBB1, RALY, GRAMD1B, CD7, ARIH2, LSR, TAS2R13,
BNIP3L, KLHL30, MXD1, KCNV1, KDM6B, SCYL2, FLRT1, CDC42BPG, HNRNPR, THAP7, WDR83, FAM20A, ACTR1B, GADD45B, ETV5, OR10J5, TNRC6B, SH3RF3, FAM117B, LRATD2, C3orf70, NME4, ADAMTS13, YBX3, RASL11B,
ZNF326, FBXL8, CYP4A11, TRMT44, VGF, LAMTOR1, VTI1A, FBRSL1

Low expression (667):
MTR, BPIFA2, PPP1R27, ZNG1A, PDGFRL, GPX2, C1orf74, C4orf51, ENKUR, ABCG2, RPP21, VAV1, CD74, YTHDF2, COL9A1, ELOF1, DCK, SLC35A3, INSL5, ENO4, RAB39A, PTPN13, AAR2, TXNRD3, AHCYL2,
SLC22A12, SLC6A19, IQCF1, MBD5, ECH1, ALDH16A1, IGF2, RLIG1, ABHD4, HBP1, NODAL, SDC4, SLC39A12, HOOK3, USP18, WDR55, CDH17, SCPEP1, CYP1B1, USP35, CIDEB, TYK2, CAPN9, STAB1, PACRGL,
JKAMP, GFAP, ACY3, ZMPSTE24, ARL14, ART4, ZFAND2A, DTD1, SKAP1, CHRM5, SETDB2, CD69, HNF4G, TAS2R16, RLBP1, TAPBP, RELB, TFPI, CNIH1, AXIN1, SIGLEC8, POLR3E, POU2AF3, NDNF, LETMD1,
MIA2, AIF1L, IFNGR2, LRRC8E, CD320, CNIH2, APOOL, SNORC, VPS50, POLR2B, BMX, MZT2A, ESPL1, NAA80, ABCC12, CYP2E1, TMEM106C, KLK14, PLXNB2, TCEA3, S100PBP, DNAI7, ZBTB7C, TLR7, ODAD4,
DPAGT1, FBXL4, SLC6A13, RNF128, UPK1B, LRRC27, ADAMTS16, IGFBP3, MOSPD1, GPRC5B, EBP, EXOSC3, AUNIP, CHD7, PLD2, IGDCC4, SNED1, AXL, ELMO3, GLO1, ETNK1, ENTPD2, TMPRSS11A, GNG11, ACTR5,
PCBP3, ASCC2, RASSF2, OSTC, STYXL1, ASB12, OR51T1, PRPS1L1, NLRC5, RAF1, SLC16A4, PLAC8, PEBP4, BCLAF3, OVCA2, EXO5, ADAM28, SLC25A17, C9orf85, ATOX1, DNAJB4, DNAAF9, PCYT2, GJB5, TRAPPC5,
MROH6, MLF1, GP1BA, FZD8, METRN, SLC23A3, SKIDA1, DOCK5, BCS1L, LRRC49, CALR3, PDE3A, TRMT10A, LRSAM1, FSTL1, TMPRSS6, EMC9, MIMS1, HIGD1A, MAP3K19, FBXL21P, REPS1, PANX3, AAMP, DBI,
UGT2B28, DMWD, SPP1, SGPP1, MSTO1, CHORDC1, GPR149, MMP9, GMPS, COPA, TOP1MT, TMEM176A, KCTD9, TGDS, TMCC3, BOK, PAK2, RNF213, DCTD, TGFB2, SPAG16, SARNP, RNF223, SULT1C3, TCTA,
CYB561D2, STAMBPL1, OMP, PARP9, PRMT6, MXRA8, ADCYAP1R1, CYP20A1, KIF17, MYLK, PIK3IP1, SSC4D, SCARA5, MEPCE, ANGPTL4, LIMK2, PI4K2B, SREBF1, NHSL1, CACNG5, SAMHD1, COQ7, CLN3, CLDN10, NANS,
MCC, TNFRSF21, IFT52, SMS, ISOC1, ZBTB20, NOP9, GABARAP, LY6G5B, MOK, GPR22, GALM, OAS1, PELO, CNPY1, CHPT1, PAQR3, HHAT, ALOX5, SLC6A12, TSHR, EFS, FIG4, NEDD1, TGFBR2,
RNASEH2A, PPCDC, GUCY2F, TRARG1, TLR2, HMGA1, TXNIP, FADS1, USP54, PRR5L, GJB1, EML6, DIS3L, FLT1, CDKN2A, ZC2HC1C, APOA2, KIAA0040, NMU, SERPINB1, MTSS1, ALS2, FCRL5, MESD, CLHC1,
SALL3, BEX3, BET1, CFAP65, PDE6H, SLC25A32, ENPP4, NTF4, GKAP1, HCK, LDLR, SRPRB, KCNJ14, FGFR1, ZSCAN20, SBNO2, CCDC171, RBM4, GET1, TP53BP2, BMP2K, ARMCX6, CREB3L1, BSG, AARSD1,
GPR139, CUL4B, CMTM5, FOXF1, PDE8A, STX2, WDR46, AKAP8, CLEC10A, KLHL24, ADI1, ADCY5, P2RY10, ABHD3, TNIP3, LAMTOR4, TBC1D9B, GSTO1, ALKBH1, SPAG1, AIMP2, ADH7, CD247, TOP3A, ADORA3,
WFDC8, PGM1, CST3, MACROD1, HOPX, TSSK1B, PKNOX1, COL5A2, PCBD1, CACNB2, KCNK13, C2orf42, NBAS, LTBP1, ATM, CASP2, CDC50B, BCAT2, CDK18, SON, FOLR2, AQP4, GTF2I, VPS4B, SERPINA5,
ARL9, UBLCP1, DNAJC5G, RBP3, MIP, WDPCP, GPN3, IZUMO1R, AMER1, EXOSC1, SLC22A2, NGDN, SCAND1, CLDN2, PIK3R3, ITPK1, CD300LG, SI, ANKRD65, NLRP9, SF3A1, NACA, MMP15, IRF1, ASB15,
MPND, CREB3L2, FAM227A, C16orf54, TIMP1, SEMA3D, MRPS22, SNAP91, NMUR1, AVPR2, CISD2, NUP37, TAFA4, CLU, P2RX6, EN1, FASTKD2, SLC25A24, RFK, XKR9, ELP3, MRPL19, ARL6IP1, C11orf97, FBXW10,
AGRP, POLA1, MT-ND3, PIGV, SLC22A13, RPL35A, TIMCC, RFX6, CD248, OR4Q3, SLA2, HTR2C, ALDH1L1, SEC24C, NDUFB4, DPP6, IL17RB, GPR137, SGCG, ZBTB49, ZNF608, ARRDC1, AGPS, STEAP4, CD5L,
MRPS5, FASTK, PIK3AP1, EMC6, SLC26A5, MORN2, BCL2L12, SIGIRR, ABCC2, SEZ6L2, METTL21A, COMTD1, MOGAT1, STK4, SPMAP2L, CCT4, HCN3, CA14, TTN, RAG2, CDH3, COTL1, ATP23, CCNE2, MROH7,
ACTBL2, ABCA2, BZW1, CDKAL1, ANLN, CTSC, TANC1, C20orf96, UCKL1, GRM1, DTNA, NIT2, HSD17B2, TAS2R7, PALB2, CACHD1, TFB1M, H1-8, PPP4C, LHFPL3, CRAT, DNM2, ZBTB41, SELENOP, CFAP418,
GAREM1, PNPLA6, ME1, SLC22A8, ANGEL2, PCMTD1, CFAP206, EIF3F, RPP30, PRSS50, APOE, WSCD1, SFRP2, DNER, LOC730159, KCNG2, LRCH1, SHE, NRG4, TMPRSS12, ADGRG1, HCRTR1, MGP, SLC5A3, C10orf62,
ZNF519, AQP9, MAP3K4, B3GNT8, GPC5, RFTN1, MAB21L2, CD44, ZDHHC12, SERTAD4, HIPK1, GTF2H2, PNPLA5, KHK, KLKB1, ERP29, NPHP1, SHROOM4, GCH1, TSPAN4, TREX1, ZNF454, GEMIN4, ARL2, BPI,
MYC, TBXAS1, TMEM186, UBE3A, GLRA1, PRDM6, NAPEPLD, EPM2AIP1, NDUFAF1, ZBTB48, QKI, GSAP, WBP2NL, MKNK1, VCP, MTCL3, GPX7, CANX, PTF1A, KDM2B, TPPP3, TIMP3, TMEM184B, MAPK3, CP,
ANKRD2, SPEM1, AKR1D1, CRIP3, PRRX2, RALGPS2, CES5A, TARS2, GPR171, CMTM8, COL4A5, SNX22, CTXN2, TRPM2, NUDT21, ETHE1, PILRA, HSDL1, CBX5, CCDC34, COL11A1, STX16, MAOB, REEP5, NPC1,
PGAP1, FAM217A, FAM209B, PDIK1L, SPO11, SPAST, SAR1B, ATP10B, AHCY, LRRC34, ERLIN2, APOC2, PABPC4, KMT5C, SHQ1, GPLD1, TIGD3, C9orf72, SLC35B2, DRD5, ANKFN1, BMPR1B, SMIM8, COLEC10, AP4M1,
ISCU, GPR62, GTF3C1, CD81, GSTA3, NEK5, ARID1A, CLCA2, RTKN2, SLC33A1, HPF1, RAB13, CDS2, PAM16, TMCO5A, NAPRT, CNR2, IDNK, HAPSTR1, TASP1, AGAP1, CRABP1, C19orf47, DNAJB12, RBBP6,
USP50, PRDX6, MRPL20, ISYNA1, P2RY13, ADAT2, SLC25A5, OR52J3, FABP5, IZUMO1, DNAAF11, OC90, FDPS, IL17RC, LRBA, LSM3, KRT5, NUP93, KERA, MYL9, CDC42EP5, CHIA, ZC2HC1A, REEP4, FHL1,
RPL12, TMEM207, GFRA1, SHISAL1, VIM, AGFG2, FAH, NATD1, SLC6A11, STEAP3, RPS27L, TMEM94, DDX59, INPP4B, ENOX2, GBA1, EPHA3

Gene list: Primary visual area, layer 5
